# paroxetine CTD 00007180

Organism: Homo sapiens
Source: Enrichr library DSigDB
Set type: genes related to a drug: targets, kinase assay hits, perturbation signatures and literature links
Resource: http://tanlab.ucdenver.edu/DSigDB/DSigDBv1.0/

Genes (18):
- CASP3 (caspase 3)
- TNF (tumor necrosis factor)
- SLC6A4 (solute carrier family 6 member 4)
- PPBP (pro-platelet basic protein)
- APP (amyloid beta precursor protein)
- PF4 (platelet factor 4)
- CYP2D6 (cytochrome P450 family 2 subfamily D member 6 (gene/pseudogene))
- SLC22A2 (solute carrier family 22 member 2)
- ATXN2 (ataxin 2)
- HTR2A (5-hydroxytryptamine receptor 2A)
- AR (androgen receptor)
- PTGS2 (prostaglandin-endoperoxide synthase 2)
- CHL1 (cell adhesion molecule L1 like)
- STAT3 (signal transducer and activator of transcription 3)
- EHMT2 (euchromatic histone lysine methyltransferase 2)
- TDP1 (tyrosyl-DNA phosphodiesterase 1)
- MTOR (mechanistic target of rapamycin kinase)
- ABCC2 (ATP binding cassette subfamily C member 2)
